hsa00232 Caffeine metabolism
Homo sapiens, miEAA, miRWalk Pathways mature

microRNAs (3):
- hsa-let-7b-5p
- hsa-miR-25-3p
- hsa-miR-26b-5p
